# Receptor tyrosine kinases (RTK)

Organism: Drosophila melanogaster
Source: FlyBase gene groups

Members (17):
- Eph (Eph receptor tyrosine kinase)
- Alk (Anaplastic lymphoma kinase)
- Ret (Ret oncogene)
- Cad96Ca (Cadherin 96Ca)
- btl (breathless)
- Tie (Tie-like receptor tyrosine kinase)
- tor (torso)
- Ddr (Discoidin domain receptor)
- Egfr (Epidermal growth factor receptor)
- CG3277 (uncharacterized protein)
- Pvr (PDGF- and VEGF-receptor related)
- otk (off-track)
- Ror (Ror)
- Nrk (Neurospecific receptor kinase)
- InR (Insulin-like receptor)
- sev (sevenless)
- htl (heartless)

Identifier: FBgg0000220
Parent terms: subgroup of Transmembrane receptors (TM-R); subgroup of Tyrosine kinases (TK)
